Organism: Homo sapiens
Source: Probes & Drugs

Targets (11):
- NPSR1 (neuropeptide S receptor 1): biochemical pActivity 5.0
- MAPK1 (mitogen-activated protein kinase 1): biochemical pActivity 4.85
- FTL (ferritin light chain): biochemical pActivity 5.05
- KDM4E (lysine demethylase 4E): biochemical pActivity 4.5
- CYP2C19 (cytochrome P450 family 2 subfamily C member 19): biochemical pActivity 5.25
- CYP1A2 (cytochrome P450 family 1 subfamily A member 2): biochemical pActivity 5.05
- CYP2C9 (cytochrome P450 family 2 subfamily C member 9): biochemical pActivity 5.7
- CYP2D6 (cytochrome P450 family 2 subfamily D member 6 (gene/pseudogene)): biochemical pActivity 4.85
- ALDH1A1 (aldehyde dehydrogenase 1 family member A1): biochemical pActivity 4.4
- CAWG_05553: cellular pActivity 6.42
- MAPT (microtubule associated protein tau): biochemical pActivity 5.5

Compound: PD232670
